C6orf141
Homo sapiens, Enrichr library BioPlex 2017

Set type: proteins that physically interact with the named protein or belong to its complex
Resource: http://bioplex.hms.harvard.edu/

Genes (72):
- ALMS1 (ALMS1 centrosome and basal body associated protein)
- ANAPC5 (anaphase promoting complex subunit 5)
- ANKHD1 (ankyrin repeat and KH domain containing 1)
- ATG2B (autophagy related 2B)
- BCOR (BCL6 corepressor)
- BRCA2 (BRCA2 DNA repair associated)
- CAMK2B (calcium/calmodulin dependent protein kinase II beta)
- CAMK2D (calcium/calmodulin dependent protein kinase II delta)
- CAMKK2 (calcium/calmodulin dependent protein kinase kinase 2)
- CCDC88A (coiled-coil and HOOK domain protein 88A)
- CDK5RAP2 (CDK5 regulatory subunit associated protein 2)
- DSP (desmoplakin)
- E2F7 (E2F transcription factor 7)
- EDRF1 (erythroid differentiation regulatory factor 1)
- EIF2AK4 (eukaryotic translation initiation factor 2 alpha kinase 4)
- EIF4E2 (eukaryotic translation initiation factor 4E family member 2)
- FBXO7 (F-box protein 7)
- FLNC (filamin C)
- GTSE1 (G2 and S-phase expressed 1)
- HAUS3 (HAUS augmin like complex subunit 3)
- HAUS5 (HAUS augmin like complex subunit 5)
- HAUS6 (HAUS augmin like complex subunit 6)
- HAUS7 (HAUS augmin like complex subunit 7)
- HDAC3 (histone deacetylase 3)
- HOOK1 (hook microtubule tethering protein 1)
- KIAA0586 (KIAA0586)
- KIAA1671 (KIAA1671)
- KRABD3 (KRAB domain containing 3)
- LRCH2 (leucine rich repeats and calponin homology domain containing 2)
- MAD1L1 (mitotic arrest deficient 1 like 1)
- MKS1 (MKS transition zone complex subunit 1)
- MORC3 (MORC family CW-type zinc finger 3)
- MTFR1L (mitochondrial fission regulator 1 like)
- NCOR1 (nuclear receptor corepressor 1)
- NSMCE4A (NSE4A component of SMC5/6 complex)
- NUF2 (NUF2 component of NDC80 kinetochore complex)
- OFD1 (OFD1 centriole and centriolar satellite protein)
- PDE6D (phosphodiesterase 6D)
- PIK3C2A (phosphatidylinositol-4-phosphate 3-kinase catalytic subunit type 2 alpha)
- PLCH1 (phospholipase C eta 1)
- PLEC (plectin)
- POLE2 (DNA polymerase epsilon 2, accessory subunit)
- PRIM1 (DNA primase subunit 1)
- PRKAR1B (protein kinase cAMP-dependent type I regulatory subunit beta)
- PRR14 (proline rich 14)
- RAB3GAP1 (RAB3 GTPase activating protein catalytic subunit 1)
- RICTOR (RPTOR independent companion of MTOR complex 2)
- RNASEH2A (ribonuclease H2 subunit A)
- SACK1H (scaffolding CK1 anchoring protein H)
- SAMD1 (sterile alpha motif domain containing 1)
- SATB2 (SATB homeobox 2)
- SEC23IP (SEC23 interacting protein)
- SIPA1L2 (signal induced proliferation associated 1 like 2)
- SMG5 (SMG5 nonsense mediated mRNA decay factor)
- SMG7 (SMG7 nonsense mediated mRNA decay factor)
- SPC24 (SPC24 component of NDC80 kinetochore complex)
- SPC25 (SPC25 component of NDC80 kinetochore complex)
- STIL (STIL centriolar assembly protein)
- TAB1 (TGF-beta activated kinase 1 (MAP3K7) binding protein 1)
- TBC1D2B (TBC1 domain family member 2B)
- TBL1X (transducin beta like 1 X-linked)
- TEDC1 (tubulin epsilon and delta complex 1)
- TP73 (tumor protein p73)
- TROAP (trophinin associated protein)
- TUBA4A (tubulin alpha 4a)
- USP4 (ubiquitin specific peptidase 4)
- WDR19 (WD repeat domain 19)
- WDR62 (WD repeat domain 62)
- ZNF195 (zinc finger protein 195)
- ZNF281 (zinc finger protein 281)
- ZNF318 (zinc finger protein 318)
- ZNF703 (zinc finger protein 703)
